GO0014704 intercalated disc
Mus musculus, miEAA, miRWalk GO mature

microRNAs (25):
mmu-miR-124-3p, mmu-miR-136-5p, mmu-miR-145a-5p, mmu-miR-149-5p, mmu-miR-15a-5p, mmu-miR-17-5p, mmu-miR-181a-5p, mmu-miR-190a-5p, mmu-miR-1a-3p, mmu-miR-200a-3p, mmu-miR-206-3p, mmu-miR-223-3p, mmu-miR-24-3p, mmu-miR-26a-5p, mmu-miR-297a-5p, mmu-miR-30e-5p, mmu-miR-324-3p, mmu-miR-340-5p, mmu-miR-34b-5p, mmu-miR-362-5p, mmu-miR-425-5p, mmu-miR-541-5p, mmu-miR-758-3p, mmu-miR-7b-5p, mmu-miR-9-5p
